early-onset obesity, adrenal insufficiency, and red hair
Homo sapiens, Rat Genome Database disease ontology annotations

A syndrome that is characterized by early-onset obesity due to severe hyperphagia, pigmentary abnormalities, mainly pale skin and red hair, and secondary hypocortisolism and that has material basis in homozygous or compound heterozygous mutation in the POMC gene on chromosome 2p23.

Identifier: DOID:0051068
Synonyms: OBAIRH; obesity, adrenal insufficiency, and red hair due to POMC deficiency; OBESITY DUE TO PRO-OPIOMELANOCORTIN DEFICIENCY; OBESITY, EARLY-ONSET, WITH ADRENAL INSUFFICIENCY AND RED HAIR; POMC deficiency; POMC-related condition
Parent terms: is a autosomal recessive disease; is a syndrome; is a Adrenal Insufficiency; is a obesity
Evidence codes: EXP inferred from experiment; IAGP association of genotype and phenotype

Genes annotated directly (1):
- POMC (proopiomelanocortin): EXP from CTD; IAGP from ClinVar; IAGP from OMIM; 7 more
